Salmonella enterica subsp. enterica serovar Dublin: curated Gene Ontology annotations
Source: UniProt-GOA
Evidence codes: EXP inferred from experiment; IDA direct assay; ISS sequence or structural similarity

ubiquitin-protein transferase activity (molecular function, GO:0004842)
- sopA (E3 ubiquitin-protein ligase SopA): enables, ISS

extracellular region (cellular component, GO:0005576)
- sopA: located in, IDA PMID:11207586
- sctE1 (SPI-1 type 3 secretion system translocon protein SctE): located in, ISS

host cell membrane (cellular component, GO:0033644)
- sctE1: located in, ISS

host cell mitochondrion (cellular component, GO:0033650)
- sopA: located in, IDA PMID:11207586; located in, EXP PMID:15866946

plasma membrane (cellular component, GO:0005886)
- citS (Citrate/sodium symporter): located in, ISS

protein ubiquitination (biological process, GO:0016567)
- sopA: involved in, ISS
